Organism: Mus musculus
Source: ChIP-Atlas target genes
Method: ChIP-seq peaks within 1 kb of the transcription start site, averaged over public experiments; at most 1,000 genes are listed

Genes ranked by mean peak score (1000):
Nfyc Snw1 Srcap Hnrnpa2b1 Ep300 Rps28 Ndufa7 Kmt2e Ywhae Zfp868 Hspa8 Rpl7l1 Sspn Kmt5b Hexim2 Srsf3 Serbp1 Son Get3 Gart Tnrc6a Epc1 Spag7 Epc2 Cnot3
Rpl35a Morf4l1 Iqcg Cltc Timm44 Zc3h6 Mmadhc Ap1g1 Srsf7 U2af2 Faf2 Mgst3 Septin2 Hdlbp Rbm39 Dido1 Pcbp1 Rad21 Zfx Matr3 Eif5 Ahi1 Snrnp35 Zc3h4 Rbm5
Qrsl1 Zfp869 Hcfc1 Rnf220 Ccm2 Sfi1 Oasl1 Kdm5c Gid8 Trim41 Kdm3a Ints7 Dtl Ccdc12 Seh1l Usp34 Eif4g2 Zfp638 Naca Cep350 Wtap Immt Ncstn Copa Atxn2
Rad50 Cox20 Atf4 Txn2 Slc3a2 Gnpat Fsaf1 Ddx39b Rab14 Trmt1 Adnp Eif1 Clk1 Smndc1 Ppp1r10 Mrps18b Zfp143 Haus1 Atp5f1a Bod1l Sec62 Cwc22 Fus Rsrc2 Kntc1
Golga3 Xrra1 Spcs2 Ankfy1 Ddx5 Bscl2 Atf2 Cnot1 Rhbdd3 Ewsr1 Kmt2a Ccnt2 Zfp433 Sf3a1 Pcnt Gm32687 Ccdc157 Erdr1x Ssbp1 Ube3a Aars2 Actr3 Uspl1 Ing5 Lamp1
Ppp4r3a Smim10l1 Srsf1 Gabpa Atp5pf Asmt Psmd4 Usp21 Rps29 Rpl17 Clk4 BC049762 Thg1l Sarnp Ormdl2 Arf1 Tbrg4 Mtf2 Anapc10 Abce1 Zfp644 Xbp1 Trappc4 Rps25 Scaper
Zranb2 Thap1 Sp1 Rabggta Srek1 Rchy1 Ptbp2 Pole4 Bclaf1 Nup62 Il4i1b Atf5 Ppcdc Stard6 Crebzf 4930503L19Rik Wdr59 Pnrc2 Tial1 Fkbp3 Tab1 Npm1 Rab1b Cnot6 Mtf1
Cacybp Pole2 Vti1b Usp37 Safb2 Safb Pigv Cnot9 Hnrnpd Rbm8a Gigyf2 Fubp1 Dnajb4 Bcl7b Sdhaf2 Cpsf7 Drc8 Raver1 Clcn4 Napepld Sf3b3 Csde1 Cog4 Tsc1 Mphosph10
Mcee Nfe2l1 Fdxacb1 Cfap68 Zc3h11a Zbed6 Ankrd37 Tcerg1 Mphosph9 Mtrfr Csnk1d Clpp Ube2d3 Wdr74 Strn3 Srsf5 Hsp90ab1 Eif4b Ap4s1 Fbxl3 Zbtb8os Rbbp4 Eif4g3 Patz1 Ilf3
Gm2237 Zfp866 Ppp1r15b Ino80c Tomm20 Ogfod1 Nudt21 Ccni 2010109A12Rik Trappc2b Lmbr1 Nup155 Tor1aip2 Rala Fam117b Nudt1 Mrm2 Hnrnpf Polr2m Emsy Mtx1 Dync2i2 Rbm48 Pex1 Tmem94
Pak4 Ndufa2 Ik Zcchc4 Gspt1 Tigd5 Gpbp1 Eef1d Thrap3 Eif4g1 Cradd Senp1 Pfkm Akap8 Gm3739 Gpr19 Vapa Rab1a Ankrd17 Rad23a Hlcs Zfp119a Rpl29 Rpl21 Nagpa
Zfp91 Mrps10 Lpxn Pdia3 Catsper2 Tuba1b Rbm12 Luc7l2 Ifnz Cpne1 Rnf125 Nsfl1c Mcm7 Ap4m1 Atp5mc2 Rpl38 Xkr6 Hspa9 Polr2b Noa1 Zbtb16 Prkdc Mcm4 Dnajc30 Bud23
Taco1 Sfswap Nol12 Arhgap35 Bag6 Hspa4 Supt5 H2ac21 Atp5me Senp3 Tyw5 Maip1 Eif5a Rpl9 Lias Tarbp2 Eif4ebp1 Tfap4 Tbc1d17 Otub1 Ikzf5 H2-DMa Brd2 Akt1s1 Acadsb
Nf1 Prrc2a Phf10 Pogz Ubb Rad23b Tra2b Unk Rbpms Rps5 Mysm1 Dhx15 Ddx6 Actr8 Slc35b1 Zfp62 Ttc17 Szrd1 Stxbp3 Odf2 Utp3 Tjap1 Ints13 Fgfr1op2 Cep63
Anapc13 Pcif1 Hnrnph1 Plekha7 Slc31a2 Gabpb1 Coq9 Ciapin1 Secisbp2 Rpl18a Nras Ubfd1 Rlf Rbx1 Ears2 Cse1l Tti1 Rprd1b Pcm1 Pan2 Prpf40b Unkl Smu1 Rpl30 Dyrk1b
Rpl28 Birc2 Ugp2 Snx27 Tmem80 Deaf1 Yod1 Trmo Nob1 Edc4 Wdr81 Ppp4r3b Mrpl52 Kdm5a Fam162a Mix23 H2aj Dnajb12 Ccdc62 Slc39a9 Erh Zbtb11 Spint2 Zc3h15 Nub1
Cops7a Mrpl2 Klc4 Mif E030030I06Rik Sfpq Arnt Prmt3 Cnbp Atg14 Med6 Kif20a Brd8 Zfp518a Rbbp5 Pym1 Lman2l Dusp3 Prr14 Asxl1 Pum1 Ints9 Hmbox1 Dynlt2a2 Dynlt2a3
C87436 Ermardl2 Zzz3 Sox30 Sil1 Yap1 Ppm1f Gm21190 Dedd Sdf4 Naa15 Gmnn B3galt6 Psmc6 Mtbp Mrpl13 Mtmr4 Larp1 Dux Anapc1 Adh5 Zbtb37 Prmt2 Cdk11b Ptpa
Crat Zfp2 Ppp2r1a Pgghg Kpna2 Kmt2d Bbs2 Vps35l Cdk5rap3 Baz1b Hspbp1 Slc6a9 Ppp6r3 Pou2f1 Faf1 Anapc15 Srsf6 Ddx18 Zfp788 Tcf25 Scfd1 Ptbp1 Fam117a Wbp11 BC049715
Bltp2 Slc31a1 Mettl9 Fkbp15 BC005537 1700102P08Rik Zfp941 Sv2c Ngrn Mapk9 Arid4a Snx5 Shmt1 Mgme1 Zfp938 Foxr1 Ell Phb2 Emg1 Ppat Paics Csnk2a1 Tgfbr1 Ppp1ccb Ppp1cc
Gadd45gip1 Taf6 Cnpy4 Oaz1 Wars2 Smarca5 Nop58 Luc7l Zfp384 Ipo13 Twnk Rbms1 Mrpl43 Armc5 Zfp696 Trip13 Rcc1l Brd9 Thap7 Rbks Pbld2 Hnrnph3 Babam2 Nisch Gm3636
Tyw1 Sf3b2 Sbds Myb Wdr76 Mfap1a Mdm2 Gtf3c6 Nup35 Nifk Acin1 1700123O20Rik Znhit1 Plod3 Dcaf15 Chtop Ube4b Cdc50a Ppp1r2 U2surp Tsr2 Trp53inp2 Pros1 Gabpb2 Pcmtd2
Cops3 Tra2a Atp7b Alg11 Rpl24 Hace1 Chchd5 Psmb1 Atf7ip Lrba Dusp11 Spmip4 Zgrf1 Zfp687 Larp7 Ggact Ccdc15 Tmem106c Prr3 Phip Gnl1 Eif3e Chrac1 Canx Atf7
Tepsin Rmi1 Ndufaf8 Hnrnpk Fndc10 Zfp882 Smarcc1 Rpl5 Pld6 G2e3 Tomt Polb Lamtor1 Commd1 Zfp523 Pspc1 Ipo8 Tbck Rbm4 Mmaa Ddx21 Aimp1 Smg5 Tpd52 Mfap3
Lcmt2 Fam114a2 Mapda Ddx55 Trmt112 Prdx5 Exosc6 Pip4p2 Fubp3 Rac1 Mrps18a Med7 Wdhd1 Socs4 Snapc5 Klf11 Trp53bp1 Tas1r1 Nol9 Fam13b Zbtb14 Dync1li2 Thap4 Ssrp1 Hmgxb4
Atg4b Rpp30 Pfdn1 Dnajc13 Rpl6 Ptma Lyrm4 Fars2 Abi1 Nup188 Gosr1 Dolk D2hgdh Chek1 Pogk Kansl2 Hjurp A730008H23Rik Rbm34 Eif2s3x Apbb1 Zbtb35 Zdhhc2 Ube2l3 Slc25a11
Rnf167 Trap1 Iws1 Utp20 Rnf146 Prpf3 Yif1b Ganab Smg8 Phf8 Phf5a Mrps15 Gdi1 Aco2 Tk1 Nvl Ap5z1 Afmid Smyd5 Nopchap1 Ccdc91 Ube2k Trmt6 Smim14 Naa25
Mcm8 Papola Cdk5rap2 Spata33 Sec24c Got2 Chmp1a Slc7a1 Narf Hnrnpul1 Tmem127 Cuedc2 Ciao1 Zfp768 Zfp438 Tcte3 Pcf11 Mlst8 Ermardl1 Ufl1 Rsbn1 Rprd2 Rbm25 Uxt Puf60
Phkb Itfg1 Slirp Nrp Dnm1l Alkbh1 Nol6 Ncbp3 Ezr Tada3 Slc35e2 Cipc Atp5mf Arpc4 Prmt7 Rwdd2a Pgm3 Tmem59 Tceanc2 Rps8 Gosr2 Cirbp Supt16 Prkcsh Hook2
Odad3 4930447C04Rik Tle7 Kdm2a Gpbp1l1 Nrf1 Pnisr Kin BC048403 Atp5f1c Nipsnap2 Hps5 Gtf2h1 Cln8 Brpf3 Pafah1b1 Exoc4 Slc39a7 Rxrb Shfl Gm6871 Cecr2 Ubn1 Necap1 Gmeb2
Glyr1 Dera Zfp81 Xpnpep3 Usp22 Tyw3 St13 Srsf2 Snrpa Mfsd11 Cryz BC024978 Atad2 Zfp335 Gpatch3 Vasp Nup133 Sar1b Polr2a Nop53 Ncoa5 Lpp Eci1 Ptprr Vps33a
Uevld Ttc32 Eed Abraxas2 Usp48 Upp2 Rab7 Prr14l Mdn1 Gtf2ird2 Acvr1 Ago3 Msl3l2 Mga Traf2 Psmb5 Ezh2 Uqcc2 Ndufs7 N4bp2l2 Dgcr2 Setd5 Ythdf3 Dnajc7 Txndc15
Cct5 Ccdc174 Atpsckmt Rnps1 Ints14 Ybey Wac Ripply3 Mcm3ap Gstm6 Mllt10 Ap3m1 Adk Taok1 Cbl Zbtb2 Swi5 Golga2 Cstf2t Atp6v0c Zfp825 Prdx2 Retreg2 Mkrn1 Letm2
Cpsf1 Cnppd1 Arl2 Taf9 Rad17 Qser1 Ak6 Dcp1b Cep95 Zkscan3 Wdr4 Vipas39 Rabgap1 Ptcd2 Ndufs3 Mrps27 Kbtbd4 Cct4 Ahsa1 Nr1d2 Rmp64 Eif2s1 Atp6v1d Ppp1r12a Eno1
Rps13 Capza1 Mrpl27 Mettl25 Fjx1 Eme1 Ccdc59 Ric8b Ptp4a1 Hic2 Chlsn Tut7 Mknk2 Tubb4b Spry4 Dguok Mrnip Zfp207 Hk2 Calm3 Brip1 Ndufc2 Mrpl54 Zc3hc1 Ufc1
Pigg Med31 Mdc1 Cep250 4930563E22Rik Zfp445 Pura Ppm1l Exosc8 Alg5 Slc5a6 Irx6 Atraid Zdhhc3 Xndc1 Rnf121 Fndc3a Exosc7 Snrnp200 Rab28 Adnp2 1810024B03Rik Sbno1 Fnip1 Thumpd3
Irf9 Calm2 Tmem11 Raf1 Pdf Larp4 Amz2 Abhd10 Zfat Vmn2r4 Polr3f Hnrnpa0 Dzank1 Brd4 Sft2d3 Laptm4a Hspe1 Hspd1 Trim28 Sptssa Rab11b Ndufb5 Mrpl47 Maz C1d
Tor1aip1 Psap Heatr6 Snx13 Gm33989 Dyrk3 Yars1 S100pbp Prdm15 Phf12 Mrpl9 Ino80 Ghitm Rpusd4 Khdrbs1 Sir2l1 Acsf3 Wsb2 Tecr Nfx1 Wdr11 Tpgs1 Leprot Dynlt1b Ddx23
Ubap1 Cdk5rap1 Zfp784 Helz Cdc37 Brd10 Vta1 Nus1 Hnrnpc Gpr107 Dmac1 Ppm1a Med1 Tmem17 Smarcd1 Mcph1 Birc6 Snrnp70 Septin7 Scaf8 Phf20 Phb1 Trmt10a Mttp Atp6v1f
Mark3 Man2c1 Atxn2l Rpl11 Pusl1 Nacc1 Acap3 Topors Sycp2 Tzmp1 Nufip1 Mapk6 Gpalpp1 Tapt1 Ncor1 Mesd Kat5 Hnrnph2 Herc4 Gnal Gla A430005L14Rik Rprml Rbm15 Gm3411

Factor: Ruvbl2 (RuvB-like AAA ATPase 2)
